Organism: Homo sapiens
Source: Harmonizome dataset Reactome Pathways 2024
Set type: pathway
Association: protein-pathway associations from curated pathways
Measurement: association by literature curation

Genes (7):
- CBL (Cbl proto-oncogene)
- FLT3 (fms related receptor tyrosine kinase 3)
- FLT3LG (fms related receptor tyrosine kinase 3 ligand)
- RPS27A (ribosomal protein S27a)
- UBA52 (ubiquitin A-52 residue ribosomal protein fusion product 1)
- UBB (ubiquitin B)
- UBC (ubiquitin C)

Gene set: FLT3 signaling by CBL mutants
Link: https://reactome.org/PathwayBrowser/#/R-HSA-9706377
